# regulation of insulin-like growth factor receptor signaling pathway

Organism: Homo sapiens
Source: miEAA, miRPathDB GO Biological process mature

microRNAs (3):
- hsa-miR-152-3p
- hsa-miR-6740-5p
- hsa-miR-4307
